microRNA set: GO0055038 recycling endosome membrane
Species: Homo sapiens
Database: miEAA, miRWalk GO mature

microRNAs (47):
- hsa-miR-324-3p
- hsa-miR-454-3p
- hsa-miR-124-3p
- hsa-let-7b-5p
- hsa-miR-24-3p
- hsa-miR-484
- hsa-miR-193b-3p
- hsa-miR-505-3p
- hsa-miR-31-3p
- hsa-miR-10a-5p
- hsa-miR-26b-5p
- hsa-miR-197-3p
- hsa-miR-423-5p
- hsa-miR-1226-3p
- hsa-miR-100-5p
- hsa-miR-186-5p
- hsa-miR-92a-3p
- hsa-miR-375-3p
- hsa-miR-33a-5p
- hsa-miR-744-5p
- hsa-miR-1-3p
- hsa-miR-155-5p
- hsa-miR-16-5p
- hsa-miR-324-5p
- hsa-miR-34a-5p
- hsa-miR-335-5p
- hsa-miR-222-3p
- hsa-miR-185-5p
- hsa-miR-877-3p
- hsa-miR-7-5p
- hsa-miR-1229-3p
- hsa-miR-93-5p
- hsa-miR-652-3p
- hsa-miR-21-5p
- hsa-miR-125b-5p
- hsa-miR-215-5p
- hsa-miR-615-3p
- hsa-miR-23a-3p
- hsa-miR-19b-3p
- hsa-miR-423-3p
- hsa-miR-192-5p
- hsa-miR-130b-3p
- hsa-miR-500a-5p
- hsa-miR-421
- hsa-miR-103a-3p
- hsa-miR-23b-3p
- hsa-miR-378a-5p
